Organism: Homo sapiens
Source: Harmonizome dataset WikiPathways Pathways 2024
Set type: pathway
Association: protein-pathway associations from curated pathways
Measurement: association by literature curation

Genes (88):
BBS4, PDE6D, WDR19, CEP104, CNGB1, FLCN, WDPCP, CFAP418, IFT140, LZTFL1, EVC, PTCH1, TMEM216, IFT27, CEP290, NPHP3, IQCB1, RP2, PKD1, CEP164, IFT43, IFT81, PKD2, WDR35, IFT52,
CEP41, BBIP1, MKS1, BBS7, IFT38, DYNC2H1, CNGA1, LCA5, INPP5E, DYNC2I1, BBS9, PCARE, ARL3, IFT122, ARL13B, PKD1L1, DCDC2, MKKS, EFHC1, PKHD1, BBS5, EFHC2, NEK1, ZIC2, SCAPER,
SMO, BBS10, BBS2, TMEM107, IFT74, FUZ, GLI2, IFT80, KIF7, BBS12, EVC2, TTC8, IFT57, INVS, BBS1, CILK1, GLI3, ARL6, DYNLT2B, USP9X, TTC21B, DYNC2I2, IFT172, NEK8, SCLT1,
GPR161, CRX, OCRL, TMEM67, MAK, SDCCAG8, IFT54, DYNC2LI1, RAB23, BMAL1, CFAP410, TRIM32, SUFU

Gene set: Bardet Biedl syndrome
Link: https://www.wikipathways.org/pathways/WP5234.html
